Organism: Homo sapiens
Source: Harmonizome dataset DisGeNET Gene-Disease Associations
Set type: disease
Association: gene-disease associations curated from genetic association studies
Measurement: genetic association by data aggregation from genome-wide association and other genetic association studies

Genes (10):
RIPK3, NFE2L2, THY1, GABPA, CTLA4, CEL, KEAP1, GATA6, HNF1B, MPRIP

Set: Atrophy Of Pancreas
Link: https://www.disgenet.org/browser/0/1/0/C0152014
